retrograde transport, vesicle recycling within Golgi (GO:0000301)
Mus musculus, miEAA, GO Annotations indirect mature

microRNAs (10):
- mmu-miR-136-5p
- mmu-miR-145a-5p
- mmu-miR-149-5p
- mmu-miR-24-3p
- mmu-miR-324-3p
- mmu-miR-340-5p
- mmu-miR-344f-3p
- mmu-miR-3470b
- mmu-miR-377-3p
- mmu-miR-425-5p
